Organism: Rattus norvegicus
Source: miRDB v6.0
Method: targets predicted by MirTarget, scored from 50 to 100; a score above 80 is most likely real

Predicted targets, score 80 to 90 (1):
Znf846

microRNA: rno-miR-29c-5p
